Organism: Homo sapiens
Source: miEAA, NPInter mature

microRNAs (13):
hsa-miR-2115-3p, hsa-miR-2116-3p, hsa-miR-26b-3p, hsa-miR-657, hsa-miR-516b-3p, hsa-miR-490-3p, hsa-miR-9-3p, hsa-miR-876-3p, hsa-miR-365a-3p, hsa-miR-367-3p, hsa-miR-1225-3p, hsa-miR-516a-3p, hsa-miR-105-3p

microRNA set: MRPL34
